Organism: Sus scrofa
Source: Gene Ontology annotations
Aspect: biological process
Evidence codes: IBA biological aspect of ancestor; IEA electronic annotation; ISS sequence or structural similarity

Genes annotated directly (5):
- PLAA (phospholipase A2 activating protein): involved in, IBA; IEA
- ARHGEF2 (Rho/Rac guanine nucleotide exchange factor 2): involved in, IEA; ISS
- NSMF (NMDA receptor synaptonuclear signaling and neuronal migration factor): involved in, IBA; IEA
- SHTN1 (shootin 1): involved in, IBA; IEA
- SEMA6A (semaphorin 6A): involved in, IBA

Genes annotated directly: involved in, IEA (6):
- DAB2IP (DAB2 interacting protein)
- KIF20B (kinesin family member 20B)
- MDK (midkine)
- NIPBL (NIPBL cohesin loading factor)
- RAPGEF2 (Rap guanine nucleotide exchange factor 2)
- ZNF609 (zinc finger protein 609)

GO term: positive regulation of neuron migration
Any process that activates or increases the frequency, rate or extent of neuron migration.
Identifier: GO:2001224
Synonyms: positive regulation of neuron chemotaxis; positive regulation of neuronal migration
Parent terms: is a positive regulation of cell migration; is a regulation of neuron migration
Regulates: positively regulates neuron migration
